# viral pneumonia

Organism: Homo sapiens
Source: Harmonizome dataset DISEASES Text-mining Gene-Disease Association Evidence Scores
Set type: disease
Association: gene-disease associations from automated text-mining of biomedical literature
Measurement: association by text-mining

A pneumonia described as an inflammatory illness of the lung commonly caused by viruses such as influenza virus, parainfluenza, adenovirus, rhinovirus, herpes simplex virus, respiratory syncytial virus, hantavirus, and cytomegalovirus. (Human Disease Ontology, DOID_10533)

Genes (51):
FBXO3, CD3D, FBXL2, CRP, TARBP2, IFITM3, TNF, CD3G, CMKLR1, CYP20A1, TLR3, IRF2, IFNL1, CD79A, ACE2, CD4, TLR4, OR10K1, TLR7, RARRES2, OR10R2, KCNAB2, TREM1, CXCL10, TSPO,
XDH, TLR9, RNASEL, CR1, CD74, LCK, SFTPC, CCL3, LYVE1, LRSAM1, SFTPD, HAS1, LGALS7, JAK3, MUC1, TLR2, OR4F29, RIGI, RAG1, ANXA1, IL6, AVP, IRF1, NOS2, MX1,
IDO1
